Organism: Gallus gallus
Source: Gene Ontology annotations
Aspect: biological process
Evidence codes: IEA electronic annotation

Genes annotated directly (1):
- EIF2AK1 (eukaryotic translation initiation factor 2 alpha kinase 1): involved in, IEA

GO term: response to iron ion starvation
Any process that results in a change in state or activity of a cell or an organism (in terms of movement, secretion, enzyme production, gene expression, etc.) as a result of a starvation stimulus, deprivation of iron ion.
Identifier: GO:1990641
Parent terms: is a response to metal ion starvation
